Gene list: SOX1
Species: Homo sapiens
Database: Harmonizome dataset Pathway Commons Protein-Protein Interactions
Description: SRY (sex determining region Y)-box 1. This intronless gene encodes a member of the SOX (SRY-related HMG-box) family of transcription factors involved in the regulation of embryonic development and in the determination of the cell fate. The encoded protein may act as a transcriptional activator after forming a protein complex with other proteins. In mice, a similar protein regulates the gamma-crystallin genes and is essential for lens development. [provided by RefSeq, Jul 2008] (NCBI Entrez Gene Database, 6656)
Link: http://www.ncbi.nlm.nih.gov/gene/6656
Set type: interacting protein
Association: protein-protein associations from low-throughput or high-throughput protein-protein interaction data
Measurement: association by data aggregation

Genes (2):
STAT3 CTNNB1
